Gene set: decreased circulating thyroxine level
Species: Mus musculus (genes given as human orthologs)
Database: Harmonizome dataset MPO Gene-Phenotype Associations
Description: reduction in the normal blood concentration of the major hormone derived from the thyroid gland that normally affects cellular metabolism (Mammalian Phenotype Ontology, MP_0005478)
Link: http://www.informatics.jax.org/searches/Phat.cgi?id=MP:0005478
Set type: phenotype
Association: gene-phenotype associations from phenotyping studies of knockout mice
Measurement: association by various assays depending on phenotype

Genes (33):
AKT1, B4GALT1, CAND2, CRYM, CYBA, DIO3, DUOX2, GCNT4, GHR, ITPRID2, KLC2, LEPROT, LHX3, MED1, NCOR1, OAT, PAX8, PDYN, POMC, RUNX2, SIRT1, SLC16A2, TG, THRA, THRB,
TPST2, TRH, TRHR, TSHR, TTR, UCP1, VGF, WDR37
